Organism: Mus musculus
Source: DIANA-TarBase v9 (part 2 of 2)

Targets supported by HITS-CLIP, continued:
Myh10, Myh9, Mynn, Myo18a, Myo1b, Myo1c, Myo1e, Myo1f, Myo5a, Myo9a, Myo9b, Mypop, Myrip, Mysm1, N4bp1, N4bp2, N4bp2l1, Naa10, Naa15, Naa16, Naa20, Naa25, Naa30, Naa50, Nab1,
Nab2, Nabp1, Naca, Nacc1, Nadk, Naf1, Nampt, Nans, Nap1l4, Napa, Narf, Nars1, Nasp, Nav1, Nav2, Nav3, Nbas, Nbea, Nbeal2, Nbn, Nbr1, Ncam2, Ncan, Ncapd2, Ncapg,
Ncapg2, Ncaph, Nceh1, Ncf4, Nck1, Nckap1, Nckap1l, Nckipsd, Ncoa1, Ncoa2, Ncoa3, Ncoa6, Ncoa7, Ncor1, Ncor2, Ncs1, Ncstn, Ndc1, Ndel1, Ndfip1, Ndfip2, Ndrg1, Ndrg2, Ndrg3, Ndst2,
Ndst3, Ndufa10, Ndufa7, Ndufa9, Ndufaf4, Ndufb10, Ndufb5, Ndufb7, Ndufb9, Ndufs1, Ndufs4, Ndufs8, Ndufv2, Neb, Necab3, Necap1, Nectin3, Nectin4, Nedd4, Nedd4l, Neil1, Nek1, Nek7, Nek9, Nelfa,
Nell2, Nemp1, Neto1, Neu3, Neurl1b, Nexmif, Nf1, Nf2, Nfam1, Nfat5, Nfatc1, Nfatc2, Nfatc2ip, Nfatc3, Nfe2l1, Nfe2l2, Nfic, Nfil3, Nfix, Nfkb1, Nfkbib, Nfkbiz, Nfrkb, Nfxl1, Nfya,
Nfyb, Ngly1, Nherf1, Nhlh2, Nhlrc3, Niban2, Nifk, Nipa2, Nipbl, Nipsnap2, Nisch, Nit1, Nkap, Nkiras2, Nkrf, Nktr, Nlgn1, Nlgn2, Nlk, Nlrc3, Nlrc5, Nlrp1b, Nme6, Nmnat1, Nmt2,
Noc2l, Noct, Nol9, Nop10, Nop14, Nop56, Nop9, Notch1, Notch2, Nova1, Npas4, Npat, Npc1, Npc2, Npepl1, Npepps, Nphp3, Nploc4, Npm1, Nptn, Nr2c2, Nr3c1, Nr4a3, Nr6a1, Nras,
Nrbp1, Nrdc, Nrde2, Nrep, Nrf1, Nrip1, Nrm, Nrn1, Nrp1, Nrp2, Nrros, Nrxn1, Nrxn3, Nsd1, Nsd2, Nsd3, Nsf, Nsmaf, Nsmce1, Nsun3, Nsun4, Nsun5, Nsun6, Nt5c2, Nt5e,
Ntm, Ntrk2, Nuak2, Nub1, Nubp1, Nucb1, Nucks1, Nucleolin, Nudt18, Nudt5, Nuf2, Nufip2, Numa1, Nup107, Nup133, Nup153, Nup155, Nup160, Nup188, Nup205, Nup210, Nup214, Nup58, Nup62, Nup88,
Nup93, Nup98, Nusap1, Nwd2, Ocrl, Odf2l, Odr4, Oga, Ogfr, Oit3, Ola1, Opa1, Or5v1b, Orai1, Orai3, Orc2, Orc3, Orc4, Orc5, Orc6, Ormdl1, Os9, Osbp, Osbpl11, Osbpl3,
Osbpl8, Osbpl9, Oser1, Osgin2, Ostc, Ostf1, Ostm1, Otub1, Otud1, Otud4, Otx1, Oxa1l, Oxct1, Oxr1, Oxsr1, P2rx4, P2ry10, P2ry10b, P3h1, P4hb, Pa2g4, Pabpc1, Pacs1, Pacs2, Padi3,
Pafah1b1, Pafah1b3, Pag1, Paip1, Pak2, Pak6, Pald1, Pals1, Pals2, Pan3, Pank1, Pank2, Pank3, Panx1, Panx2, Papola, Papolg, Paqr4, Paqr7, Paqr8, Parg, Park7, Parn, Parp1, Parp11,
Parp14, Parp16, Parp2, Parp4, Parp6, Parp9, Parvg, Patj, Patl1, Patz1, Paxip1, Pbrm1, Pbx2, Pbx3, Pcbd2, Pcbp2, Pcdh1, Pcdh10, Pcdh19, Pcdh7, Pcdh9, Pcdhac2, Pced1b, Pcf11, Pcgf3,
Pcgf5, Pcgf6, Pcif1, Pclaf, Pclo, Pcm1, Pcmt1, Pcmtd2, Pcna, Pcnx1, Pcnx3, Pcp4l1, Pcsk4, Pctp, Pcyox1, Pdcd1, Pdcd10, Pdcd4, Pdcd6ip, Pdcd7, Pdcl, Pde12, Pde3b, Pde4b, Pde4d,
Pde7a, Pde7b, Pdgfb, Pdha1, Pdia3, Pdia4, Pdia6, Pdik1l, Pdk1, Pdk2, Pdlim1, Pdp1, Pdp2, Pdpk1, Pdpr, Pds5b, Pdss1, Pdxdc1, Pdxk, Pdzd11, Pdzd2, Pdzd8, Pdzrn4, Peak1, Peg3,
Peli1, Penk, Pepd, Per1, Pes1, Pet100, Pex10, Pex12, Pex13, Pex19, Pex3, Pex5, Pfdn1, Pfdn2, Pfkfb2, Pfkfb3, Pfkfb4, Pfkl, Pfkm, Pfkp, Pfn1, Pfn2, Pgam5, Pgap1, Pgap2,
Pgap3, Pgk1, Pglyrp1, Pgm2, Pgm2l1, Pgp, Pgrmc1, Pgrmc2, Pgs1, Phactr1, Phactr2, Phactr4, Phaf1, Phb2, Phc2, Phc3, Phf10, Phf13, Phf2, Phf20, Phf20l1, Phf21a, Phf23, Phf3, Phf5a,
Phf8, Phip, Phka2, Phkb, Phldb1, Phldb2, Phlpp1, Phlpp2, Phospho2, Phrf1, Phtf1, Pi4ka, Pi4kb, Pianp, Pias1, Pias2, Pias4, Pibf1, Pierce2, Piezo1, Pif1, Piga, Pigc, Pigf, Pigm,
Pigs, Pigt, Pigu, Pigv, Pigx, Pik3ap1, Pik3c2a, Pik3c2b, Pik3c3, Pik3ca, Pik3cb, Pik3cd, Pik3cg, Pik3ip1, Pik3r1, Pik3r5, Pikfyve, Pim3, Pink1, Pip4p1, Pip4p2, Pip5k1a, Pip5k1c, Pirb, Pitpna,
Pitpnc1, Pitpnm2, Pitrm1, Piwil2, Pja1, Pkd1, Pkm, Pkn1, Pkp4, Pla2g12a, Pla2g15, Plaa, Plaat3, Plag1, Plagl1, Plagl2, Plcb1, Plcb4, Plcd1, Plce1, Plcg1, Plcg2, Plcxd1, Plcxd2, Pld3,
Plec, Plek, Plekha1, Plekha2, Plekha5, Plekha6, Plekhf2, Plekhm1, Plekhm3, Plekho1, Plekho2, Plin3, Plk1, Plk2, Plk3, Plod2, Plpp3, Plpp5, Plppr4, Plrg1, Pls3, Pltp, Plxdc1, Plxna1, Plxna2,
Plxna4, Plxnc1, Plxnd1, Pmaip1, Pmepa1, Pml, Pmp22, Pmpca, Pmpcb, Pms1, Pms2, Pnn, Pnp, Pnpo, Pnrc2, Poc1a, Pofut4, Pogk, Poglut1, Pogz, Pold3, Poldip2, Poldip3, Pole, Pole2,
Poli, Polk, Polm, Polq, Polr1a, Polr1has, Polr2a, Polr2b, Polr2g, Polr2i, Polr3a, Polr3g, Pom121, Pomt1, Pot1a, Pot1b, Pou2af1, Pou2f1, Pou2f2, Pou3f3, Pou6f1, Ppan, Ppard, Ppat, Ppfia1,
Ppig, Ppil4, Ppip5k2, Ppm1b, Ppm1d, Ppm1e, Ppm1h, Ppme1, Ppp1ca, Ppp1cb, Ppp1r10, Ppp1r12a, Ppp1r13b, Ppp1r15a, Ppp1r15b, Ppp1r16b, Ppp1r18, Ppp1r2, Ppp1r3d, Ppp1r7, Ppp2ca, Ppp2r1a, Ppp2r1b, Ppp2r2a, Ppp2r2d,
Ppp2r5c, Ppp2r5e, Ppp3ca, Ppp3cb, Ppp3cc, Ppp3r1, Ppp4c, Ppp4r3a, Ppp4r3b, Ppp6r1, Ppp6r3, Pptc7, Pradc1, Pramel12, Prc1, Prdm1, Prdm10, Prdm4, Prdx3, Prdx5, Prdx6, Prep, Prex1, Prickle2, Prickle3,
Prim1, Prim2, Primpol, Prkab1, Prkacb, Prkag1, Prkar1a, Prkar2a, Prkca, Prkcb, Prkcd, Prkch, Prkcq, Prkd2, Prkd3, Prkdc, Prlr, Prmt1, Prmt2ip, Prmt6, Prmt7, Prmt9, Pros1, Prox1, Prpf3,
Prpf31, Prpf38b, Prpf39, Prpf40a, Prpf4b, Prpf6, Prpf8, Prps1, Prps1l3, Prps2, Prr11, Prr12, Prr14, Prr14l, Prr36, Prrc2a, Prrc2b, Prrc2c, Prtg, Prxl2c, Psd3, Psd4, Psip1, Pskh1, Psma1,
Psma2, Psma6, Psma7, Psmb2, Psmb5, Psmb7, Psmb8, Psmb9, Psmc1, Psmc2, Psmc3, Psmc4, Psmd1, Psmd12, Psmd14, Psmd3, Psmd6, Psmd7, Psmd8, Psme3, Psme4, Pspc1, Pstpip2, Ptafr, Ptar1,
Ptbp1, Ptbp2, Ptbp3, Ptcd1, Ptcd3, Ptch1, Ptchd1, Ptdss1, Ptdss2, Pten, Ptgds, Ptger2, Ptger4, Ptgfrn, Ptk2, Ptk2b, Ptn, Ptp4a1, Ptp4a2, Ptpn1, Ptpn11, Ptpn2, Ptpn22, Ptpn23, Ptpn3,
Ptpn4, Ptpn5, Ptpn6, Ptpn7, Ptpn9, Ptpra, Ptprc, Ptprd, Ptprj, Ptpro, Ptpru, Ptprz1, Pum1, Pum2, Pura, Purb, Pvr, Pwwp2a, Pxdn, Pxmp4, Pygb, Pygo1, Pym1, Qars1, Qki,
Qng1, Qpctl, Qrich1, Qser1, R3hcc1l, R3hdm1, R3hdm4, Rab10, Rab11a, Rab11fip2, Rab11fip4, Rab12, Rab14, Rab18, Rab1a, Rab1b, Rab22a, Rab27a, Rab29, Rab33b, Rab39a, Rab3a, Rab3gap1, Rab3gap2, Rab3il1,
Rab5b, Rab5c, Rab5if, Rab6a, Rab7, Rab8b, Rabep1, Rabepk, Rabgap1, Rabgap1l, Rabif, Rac2, Rack1, Rad18, Rad21, Rad23b, Rad51, Rad51c, Rad51d, Rad54l2, Rae1, Raet1e, Rai1, Ralb, Ralbp1,
Ralgapa1, Ralgapa2, Ralgapb, Ralgps1, Ralgps2, Raly, Ranbp2, Ranbp9, Rap1b, Rap2c, Rapgef1, Rapgef4, Rapgef5, Rapgef6, Raph1, Rarg, Rars2, Rasa1, Rasa2, Rasa3, Rasal2, Rasal3, Rasgrf2, Rasgrp1, Rasl10b,
Rassf2, Rassf3, Rassf4, Rb1, Rb1cc1, Rbak, Rbbp4, Rbbp5, Rbbp6, Rbbp7, Rbck1, Rbfox2, Rbfox3, Rbm10, Rbm12, Rbm12b1, Rbm14, Rbm15b, Rbm24, Rbm25, Rbm26, Rbm27, Rbm28, Rbm3, Rbm33,
Rbm38, Rbm39, Rbm45, Rbm47, Rbm48, Rbm4b, Rbm5, Rbm6, Rbm7, Rbms1, Rbmxl1, Rbpj, Rbsn, Rc3h1, Rc3h2, Rcan3, Rcc2, Rchy1, Rcor1, Rdh10, Rdx, Reck, Reep1, Reep3, Reep4,
Reep5, Rel, Rela, Relch, Rell1, Reln, Reps1, Rere, Resf1, Rest, Retreg2, Rev1, Rev3l, Rfc1, Rfc2, Rfc3, Rfc4, Rffl, Rft1, Rftn1, Rfx1, Rfx3, Rfx5, Rfx7, Rgl2,
Rgmb, Rgp1, Rgs16, Rgs3, Rgs7bp, Rhbdd1, Rhbdd2, Rhebl1, Rhno1, Rhoa, Rhob, Rhobtb1, Rhobtb3, Rhof, Rhog, Rhoq, Rhot1, Ric1, Ric8b, Rictor, Rif1, Rigi, Rimoc1, Rinl, Riok1,
Riok3, Riox1, Ripor2, Rlf, Rlim, Rmdn1, Rmi2, Rmnd5a, Rmnd5b, Rnd3, Rnf10, Rnf111, Rnf113a1, Rnf114, Rnf128, Rnf138, Rnf139, Rnf14, Rnf145, Rnf149, Rnf152, Rnf167, Rnf169, Rnf185, Rnf19a,
Rnf19b, Rnf213, Rnf216, Rnf217, Rnf25, Rnf31, Rnf38, Rnf4, Rnf44, Rnf5, Rnf7, Rnf8, Rnft1, Rnpep, Rnpepl1, Ro60, Robo2, Rock2, Rora, Rp2, Rp9, Rpa1, Rpa3, Rpap1, Rpap2,
Rph3a, Rpl22, Rpl35rt, Rpl4, Rpl7, Rpl7a, Rpl8, Rpn1, Rpn2, Rpp21, Rprd1b, Rprd2, Rps11, Rps19bp1, Rps20, Rps3a1, Rps6ka3, Rps6kb1, Rps6kb2, Rps6kc1, Rptor, Rpusd2, Rraga, Rragc, Rragd,
Rras, Rrbp1, Rreb1, Rrm1, Rrm2, Rrp1b, Rsad2, Rsbn1, Rsbn1l, Rsf1, Rsl1d1, Rslcan18, Rspry1, Rsu1, Rtca, Rtf1, Rtn3, Rtn4, Rttn, Rubcn, Rufy1, Rufy2, Rufy3, Rundc1, Runx1,
Runx2, Runx3, Ruvbl2, Rwdd4a, Rxrb, Ryk, Ryr2, S100a11, S100a13, S100pbp, S1pr1, S1pr2, S2bpcox16, Sack1d, Sacm1l, Sacs, Sae1, Sall2, Samd14, Samd4b, Samd8, Samd9l, Samhd1, Samm50, Samsn1,
Samtor, Sanbr, Sap130, Sap30, Sar1b, Sarnp, Sars1, Sash1, Sash3, Sat1, Satb1, Sav1, Sbds, Sbf1, Sbf2, Sbk1, Sbno1, Sbno2, Sc5d, Scaf11, Scaf4, Scai, Scamp2, Scamp5, Scap,
Scarb2, Scd2, Scfd2, Scml4, Scn2a, Scn8a, Scn9a, Scrt1, Scyl2, Sdad1, Sdc1, Sdc3, Sdc4, Sdcbp, Sdf4, Sdha, Sdhaf3, Sdhaf4, Sdhc, Sdhd, Sec13, Sec16a, Sec22b, Sec23a, Sec23ip,
Sec24a, Sec24b, Sec24c, Sec24d, Sec31a, Sec61a1, Sec61a2, Sec62, Sec63, Secisbp2l, Seh1l, Sel1l, Selenof, Selenoi, Selenop, Selenos, Selenot, Sell, Selplg, Sema4a, Sema4b, Sema4c, Sema4d, Sema4f, Sema6d,
Sema7a, Senp1, Senp2, Senp6, Sephs2, Sepsecs, Septin1, Septin11, Septin2, Septin3, Septin6, Septin7, Septin9, Serinc1, Serinc3, Serinc5, Serp1, Serpinb6a, Serpinb9, Serpine1, Sertad1, Sertad2, Sesn1, Sesn3, Setd1b,
Setd2, Setd5, Setx, Sez6, Sez6l, Sez6l2, Sf1, Sf3a1, Sf3a3, Sf3b1, Sfi1, Sfmbt1, Sfpq, Sfr1, Sfrp1, Sft2d3, Sfxn3, Sfxn5, Sgcb, Sgip1, Sgk1, Sgk3, Sgms1, Sgo1, Sgo2a,
Sgpl1, Sh2b1, Sh2b3, Sh2d2a, Sh2d3c, Sh3bgrl3, Sh3bp2, Sh3bp5, Sh3gl1, Sh3gl3, Sh3glb1, Sh3glb2, Sh3kbp1, Sh3pxd2a, Sh3pxd2b, Sh3rf1, Shank1, Shc1, Shkbp1, Shld2, Shmt2, Shoc2, Shq1, Shroom4, Shtn1,
Sigirr, Siglec1, Sigmar1, Sik1, Sik2, Sik3, Sike1, Simc1, Sin3a, Sin3b, Sipa1, Sipa1l1, Sipa1l3, Siral2, Sirpa, Sirt1, Sirt7, Ska2, Ska3, Skap2, Ski, Skida1, Skil, Skp1, Skp2,
Sla, Sla2, Slain1, Slain2, Slamf6, Slamf7, Slc10a7, Slc11a2, Slc12a2, Slc12a6, Slc15a2, Slc15a3, Slc16a1, Slc16a10, Slc16a3, Slc16a6, Slc17a6, Slc17a7, Slc19a1, Slc19a2, Slc1a2, Slc20a1, Slc20a2, Slc22a17, Slc22a23,
Slc23a2, Slc25a11, Slc25a12, Slc25a13, Slc25a15, Slc25a17, Slc25a18, Slc25a22, Slc25a23, Slc25a24, Slc25a25, Slc25a3, Slc25a32, Slc25a36, Slc25a39, Slc25a4, Slc25a45, Slc25a46, Slc26a2, Slc26a6, Slc29a1, Slc29a4, Slc2a1, Slc2a3, Slc2a6,
Slc30a1, Slc30a6, Slc30a7, Slc30a9, Slc31a1, Slc31a2, Slc33a1, Slc35a1, Slc35a3, Slc35a4, Slc35a5, Slc35b2, Slc35b4, Slc35c1, Slc35d1, Slc35d2, Slc35d3, Slc35e1, Slc35f5, Slc35f6, Slc37a2, Slc37a4, Slc38a1, Slc38a12, Slc38a2,
Slc38a6, Slc38a9, Slc39a1, Slc39a10, Slc39a12, Slc39a14, Slc39a9, Slc41a2, Slc43a2, Slc43a3, Slc44a1, Slc44a2, Slc45a4, Slc48a1, Slc49a4, Slc4a10, Slc4a4, Slc4a7, Slc5a3, Slc61a1, Slc66a1, Slc6a17, Slc6a6, Slc6a8, Slc71a2,
Slc72a1, Slc75a1, Slc7a1, Slc7a5, Slc7a6, Slc7a8, Slc8b1, Slc9a1, Slc9a2, Slc9a6, Slc9a8, Slco1c1, Slco3a1, Slco4a1, Slf1, Slf2, Slfn5, Slitrk3, Slitrk4, Slitrk5, Slmap, Sltm, Slu7, Smad4, Smad5,
Smad7, Smap1, Smap2, Smarca2, Smarca4, Smarcad1, Smarcal1, Smarcc2, Smarcd1, Smarcd2, Smarce1, Smc1a, Smc2, Smc3, Smc4, Smc6, Smchd1, Smcr8, Smg1, Smg7, Smg8, Smim10l1, Smim13, Smim15, Smim30,
Smim33, Smn1, Smndc1, Smpd2, Smpd3, Smtnl2, Smug1, Smurf2, Snap23, Snap29, Snap91, Snd1, Snhg11, Snrk, Snrnp200, Snrnp48, Snrnp70, Snrpd1, Snupn, Snx1, Snx12, Snx13, Snx14, Snx16, Snx18,
Snx25, Snx27, Snx29, Snx30, Snx4, Snx5, Snx7, Snx8, Snx9, Soat1, Socs1, Socs4, Socs5, Socs6, Son, Sorl1, Sos1, Sos2, Sowaha, Sox5, Sp1, Sp100, Sp2, Sp3, Spag7,
Spag9, Spast, Spata2, Spc24, Spcs3, Specc1, Specc1l, Speg, Spen, Spg11, Spidr, Spin4, Spindoc, Spint2, Spn, Spns1, Spock2, Spop, Spopl, Spred1, Spred2, Spry1, Spsb3, Sptan1, Sptb,
Sptbn1, Sptbn2, Sptlc1, Sptlc2, Sptssa, Spty2d1, Sqle, Sqor, Srcap, Srebf2, Srek1, Srek1ip1, Srgap2, Srgap3, Sri, Srm, Srp72, Srpk1, Srpk2, Srpra, Srprb, Srrm1, Srrm2, Srsf1, Srsf2,
Srsf9, Ss18, Ss18l1, Ssbp1, Ssbp2, Ssh1, Ssr1, Ssr2, Ssrp1, St13, St3gal1, St6gal1, St6galnac6, St8sia1, St8sia4, Stab1, Stag1, Stag2, Stag3, Stam, Stam2, Stambp, Stard13, Stard3nl, Stard9,
Stat2, Stat3, Stat4, Stat5a, Stat5b, Stat6, Stau1, Stc1, Steap3, Steep1, Stil, Stim2, Sting1, Stip1, Stk10, Stk11, Stk17b, Stk24, Stk26, Stk35, Stk38, Stk38l, Stk39, Stk40, Stom,
Stox2, Strada, Strap, Strbp, Strip1, Strn, Strn3, Strn4, Stt3a, Stt3b, Stx12, Stx17, Stx6, Stxbp1, Stxbp2, Stxbp3, Stxbp5, Stxbp5l, Sub1, Sucla2, Suco, Sufu, Sulf2, Sumf2, Sun1,
Sun2, Supt16, Supt20, Supt5, Supt6, Supt7l, Surf1, Surf4, Susd6, Suv39h1, Suv39h2, Suz12, Sv2b, Sv2c, Svil, Swap70, Swt1, Syf2, Syk, Sympk, Syn1, Syncrip, Syne1, Syne2, Syngap1,
Syngr1, Synj1, Synpo, Synrg, Syp, Syt1, Syt11, Syt2, Syt3, Syt4, Syvn1, Szrd1, Szt2, Tab2, Tab3, Tacc2, Tada1, Tada2a, Tada3, Taf1, Taf10, Taf2, Taf4, Taf4b, Taf5,
Taf5l, Taf6, Taf7, Taf8, Tagap, Tanc1, Tanc2, Tank, Taok1, Taok2, Taok3, Tap1, Tap2, Tapbp, Tapbpl, Tapt1, Tardbp, Tars3, Tasl2, Tasor, Tasor2, Tasp1, Tatdn2, Tax1bp1, Tbc1d1,
Tbc1d10b, Tbc1d10c, Tbc1d13, Tbc1d14, Tbc1d15, Tbc1d23, Tbc1d24, Tbc1d25, Tbc1d2b, Tbc1d30, Tbc1d4, Tbc1d5, Tbcb, Tbce, Tbcel, Tbck, Tbk1, Tbkbp1, Tbl1x, Tbl1xr1, Tbl3, Tbp, Tbpl1, Tbrg4, Tbx21,
Tceanc, Tceanc2, Tcerg1, Tcf12, Tcf20, Tcf25, Tcf3, Tcf4, Tcf7, Tcof1, Tcp1, Tcp11l1, Tcp11l2, Tdrd7, Tec, Tecr, Tenm4, Tent2, Tent4b, Tent5a, Tent5c, Tes, Tet1, Tet2, Tet3,
Tex10, Tex15, Tex261, Tfam, Tfap4, Tfb1m, Tfdp1, Tfdp2, Tfe3, Tfg, Tfrc, Tg, Tgds, Tgfbr1, Tgfbr2, Tgfbr3, Tgif1, Tgif2, Tgm2, Tgoln1, Tgs1, Thada, Thap2, Thap4, Thap7,
Thbs1, Themis, Themis2, Thg1l, Thoc1, Thoc2, Thoc3, Thoc5, Thop1, Thra, Thrap3, Thrsp, Thtpa, Thumpd3, Thy1, Tia1, Tial1, Tiam1, Ticrr, Tigd2, Timm10b, Timm8b, Tiparp, Tirap, Tjp2,
Tkt, Tlcd3a, Tlcd4, Tle1, Tle3, Tle5, Tlk1, Tlk2, Tln1, Tln2, Tlnrd1, Tlr1, Tlr13, Tlr2, Tlr7, Tm2d2, Tm2d3, Tm6sf1, Tm9sf1, Tm9sf2, Tm9sf3, Tm9sf4, Tmbim6, Tmc8, Tmco6,
Tmed5, Tmed7, Tmeff2, Tmem101, Tmem106a, Tmem11, Tmem120a, Tmem123, Tmem126a, Tmem127, Tmem129, Tmem131, Tmem131l, Tmem132a, Tmem143, Tmem154, Tmem164, Tmem165, Tmem167, Tmem167b, Tmem168, Tmem170, Tmem170b, Tmem175, Tmem178b,
Tmem181a, Tmem184b, Tmem184c, Tmem185b, Tmem186, Tmem192, Tmem209, Tmem214, Tmem229b, Tmem256, Tmem258, Tmem260, Tmem33, Tmem39a, Tmem39b, Tmem41a, Tmem59, Tmem60, Tmem63a, Tmem64, Tmem65, Tmem87a, Tmem87b, Tmem94, Tmf1,
Tmod2, Tmpo, Tmsb4x, Tmtc3, Tmx1, Tmx3, Tmx4, Tnc, Tnf, Tnfaip1, Tnfaip3, Tnfaip8, Tnfaip8l2, Tnfrsf11a, Tnfrsf14, Tnfrsf18, Tnfrsf1a, Tnfrsf1b, Tnfrsf26, Tnfrsf4, Tnfrsf9, Tnfsf11, Tnfsf12, Tnfsf8, Tnik,
Tnip1, Tnks2, Tnpo1, Tnpo2, Tnrc6a, Tnrc6b, Tnrc6c, Tns3, Tob1, Tob2, Tollip, Tomm6, Tomm70a, Tonsl, Top2a, Top2b, Top3a, Tor1aip1, Tor1aip2, Tor2a, Tor4a, Tox4, Tpcn1, Tpd52l2, Tpi1,
Tpp1, Tpp2, Tppp3, Tpr, Tprn, Tpx2, Tra2a, Trabd, Traf1, Traf3, Traf3ip3, Traf7, Trak2, Tram1, Tram2, Trap1, Trappc1, Trappc11, Trappc12, Trappc13, Trappc14, Trappc8, Trem2, Trerf1, Trhde,
Triap1, Trib1, Trib2, Trim2, Trim21, Trim23, Trim24, Trim25, Trim26, Trim27, Trim28, Trim33, Trim34a, Trim41, Trim44, Trim68, Trim71, Trio, Triobp, Trip11, Trip12, Trip13, Trmo, Trmt10a, Trmt10c,
Trmt1l, Trmt6, Trnp1, Trp53, Trp53bp1, Trp53inp1, Trp53inp2, Trp53rkb, Trpc4ap, Trpm3, Trpm7, Trrap, Tsc1, Tsc2, Tsc22d2, Tsc22d3, Tsen34, Tshz1, Tspan13, Tspan14, Tspan17, Tspan2, Tspan3, Tspan31, Tspan32,
Tspan4, Tspan5, Tspoap1, Tspyl1, Tspyl2, Tsr1, Ttc14, Ttc17, Ttc19, Ttc23, Ttc27, Ttc3, Ttc39b, Ttc4, Ttc7, Ttc7b, Ttc9c, Ttf2, Tti1, Ttk, Ttll12, Ttll4, Ttyh2, Ttyh3, Tuba1a,
Tuba4a, Tubb3, Tubb5, Tubb6, Tubd1, Tube1, Tubgcp2, Tubgcp3, Tubgcp5, Tulp3, Tusc2, Tut1, Tut4, Twf1, Twf2, Txlna, Txn2, Txndc11, Txndc12, Txndc16, Txndc5, Txnip, Txnl1, Txnl4a, Tyk2,
Tyro3, Tyrobp, Uba1, Uba2, Uba3, Uba6, Ubac1, Ubap1, Ubap2l, Ubash3a, Ubash3b, Ube2a, Ube2b, Ube2c, Ube2d3, Ube2e1, Ube2f, Ube2g1, Ube2h, Ube2k, Ube2l3, Ube2l6, Ube2o, Ube2q1, Ube2q2,
Ube2t, Ube2w, Ube2z, Ube3a, Ube3b, Ube3c, Ube4a, Ube4b, Ubl3, Ubn1, Ubn2, Ubox5, Ubp1, Ubqln1, Ubr1, Ubr2, Ubr3, Ubr4, Ubr5, Ubr7, Ubtd2, Ubxn1, Ubxn4, Ubxn7, Uck2,
Ucp2, Ufl1, Ufsp2, Ugcg, Uggt1, Ugp2, Ugt1a7c, Uhmk1, Uhrf1, Uhrf2, Uimc1, Ulbp1, Ulk1, Ulk2, Ulk3, Unc119b, Unc13a, Unc13c, Unc45a, Unc50, Unc5b, Unc5cl, Unc80, Unk, Upf2,
Upf3b, Upp1, Uqcr10, Uqcrc1, Uqcrc2, Uqcrq, Urb2, Usf3, Usp10, Usp11, Usp14, Usp15, Usp18, Usp19, Usp21, Usp22, Usp24, Usp25, Usp28, Usp3, Usp31, Usp32, Usp33, Usp34, Usp38,
Usp4, Usp42, Usp45, Usp46, Usp47, Usp48, Usp49, Usp5, Usp53, Usp54, Usp6nl, Usp8, Usp9x, Uspl1, Ust, Utp14b, Utp18, Utp20, Utp25, Utrn, Uty, Vamp1, Vapa, Vapb, Vars1,
Vasp, Vav1, Vav3, Vbp1, Vcan, Vcl, Vcpip1, Vdac1, Vdac2, Vezt, Vhl, Vim, Vkorc1, Vldlr, Vma21, Vma22, Vmp1, Vps13a, Vps13b, Vps13c, Vps16, Vps26a, Vps26b, Vps26c, Vps28,
Vps35, Vps35l, Vps37a, Vps37b, Vps39, Vps4b, Vps50, Vps51, Vps54, Vps8, Vrk1, Vsir, Vsnl1, Vstm5, Vta1, Vti1b, Vwa8, Wac, Wapl, Wars1, Wasf1, Wasf2, Washc3, Washc5, Wasl,
Wbp11, Wbp1l, Wdfy3, Wdfy4, Wdr1, Wdr11, Wdr18, Wdr20, Wdr26, Wdr3, Wdr33, Wdr37, Wdr41, Wdr43, Wdr44, Wdr45b, Wdr5, Wdr73, Wdr76, Wdr77, Wdr81, Wee1, Whamm, Wipf1, Wipi1,
Wipi2, Wnk3, Wnt9a, Wrn, Wrnip1, Wsb1, Wtap, Wwp1, Wwp2, Xdh, Xiap, Xkr4, Xkr6, Xkr8, Xpa, Xpnpep1, Xpnpep2, Xpnpep3, Xpo1, Xpo4, Xpo5, Xpo6, Xpo7, Xpot, Xpr1,
Xrcc2, Xrcc5, Xrn1, Xrn2, Xylt1, Xylt2, Yars1, Ybx1, Yeats2, Yeats4, Yipf1, Yipf2, Yipf3, Yipf4, Yipf5, Yipf6, Ylpm1, Yme1l1, Yod1, Ypel3, Ypel5, Yrdc, Ythdc1, Ythdf1, Ythdf2,
Ythdf3, Ywhab, Ywhae, Ywhag, Ywhah, Ywhaz, Yy1, Zap70, Zbed6, Zbp1, Zbtb1, Zbtb11, Zbtb14, Zbtb20, Zbtb21, Zbtb22, Zbtb25, Zbtb33, Zbtb34, Zbtb37, Zbtb38, Zbtb39, Zbtb4, Zbtb41, Zbtb43,
Zbtb44, Zbtb5, Zbtb7a, Zbtb7b, Zc3h10, Zc3h12d, Zc3h13, Zc3h6, Zc3h7a, Zc3h7b, Zc3hav1, Zc3hav1l, Zc3hc1, Zcchc14, Zcchc2, Zcchc3, Zcchc8, Zcchc9, Zdhhc12, Zdhhc13, Zdhhc15, Zdhhc16, Zdhhc18, Zdhhc20, Zdhhc21,
Zdhhc23, Zdhhc3, Zdhhc9, Zeb1, Zeb2, Zer1, Zfand3, Zfand5, Zfc3h1, Zfhx2, Zfhx3, Zfp1, Zfp106, Zfp12, Zfp141, Zfp143, Zfp148, Zfp160, Zfp180, Zfp182, Zfp202, Zfp207, Zfp217, Zfp26, Zfp263,
Zfp266, Zfp275, Zfp280b, Zfp280c, Zfp280d, Zfp281, Zfp292, Zfp318, Zfp319, Zfp322a, Zfp326, Zfp329, Zfp335, Zfp365, Zfp367, Zfp36l1, Zfp36l2, Zfp382, Zfp384, Zfp39, Zfp407, Zfp41, Zfp414, Zfp429, Zfp451,
Zfp455, Zfp462, Zfp473, Zfp507, Zfp512, Zfp512b, Zfp513, Zfp516, Zfp518a, Zfp523, Zfp524, Zfp53, Zfp560, Zfp568, Zfp592, Zfp60, Zfp608, Zfp609, Zfp617, Zfp618, Zfp62, Zfp629, Zfp641, Zfp644, Zfp646,
Zfp652, Zfp654, Zfp655, Zfp667, Zfp672, Zfp683, Zfp687, Zfp689, Zfp691, Zfp697, Zfp708, Zfp710, Zfp715, Zfp719, Zfp729a, Zfp729b, Zfp738, Zfp740, Zfp748, Zfp758, Zfp763, Zfp770, Zfp800, Zfp827, Zfp830,
Zfp831, Zfp871, Zfp91, Zfp933, Zfp955b, Zfpl1, Zfr, Zfyve1, Zfyve16, Zfyve21, Zfyve26, Zhx1, Zhx3, Zic2, Zik1, Zkscan14, Zkscan7, Zmat1, Zmat3, Zmiz1, Zmym1, Zmym2, Zmym3, Zmym4, Zmynd11,
Zmynd8, Znfx1, Znhit1, Znrf2, Znrf3, Zscan26, Zswim4, Zswim5, Zup1, Zw10, Zwilch, Zyg11b, Zzef1, Zzz3

Targets supported by HITS-CLIP, qCLASH (36):
mt-Co1, Wnk1, Setdb1, Mrpl28, Kdm6a, Picalm, E2f8, Srsf6, Cdc25a, Hbp1, Pim1, Cic, Cox5b, Nbeal1, Gars1, Virma, Macf1, Lmbr1l, Zfp36, Chp1, Wdr48, Dcaf12, Anp32e, Kmt2d, Kmt2b,
Pkn2, Smarcc1, Fnip1, Psmd2, Eef2, Chd1, Ddb1, Arrdc3, Pds5a, Plcl2, Abcc10

Targets supported by qCLASH (7):
Arf4, Cd69, Eef1b2, Ftl1, Kcmf1, Pnkd, Sowahc

microRNA: mmu-miR-98-5p
